Transcription factor: ZNF234 (zinc finger protein 234)
Species: Homo sapiens
Database: ChEA3 tissue library, all tissues
Content: genes co-expressed with the factor in samples of this tissue

Co-expressed genes (300):
ZNF468 RP11-1267H10.2 RPS3AP14 ZBTB25 SCAPER ZNF271P GSTM3P1 AMD1P2 B3GALT1 TCF23 NPFFR1 RP5-1173I20.1 ZBTB8B RP11-379B18.1 NECAP1P2 TSLIG3C MCF2L2 RP11-307A17.2 FAM221A SOCS5P2 OPRD1 SETP8 TSPAN10 TAS2R4 RP1-106C24.1
CRPPA RPS6KA5 AP4S1 ZNF8 ASPA CA5A ZNF726 CCDC122 ZNF556 OLA1P3 GATD1 AGO3 GEMIN6 GABPB2 SLC35E3 HCAR1 RP5-1000K24.2 TMEM213 RANBP17 ZBTB8A ZNF891 AC156455.2 BCAS4 TRIM73 ZNF26
ZNF431 CHST12 USHBP1 ACBD7 ZNF506 ZNF793 SAG MPV17L PKD1L2 ZNF7 MMS22L METTL6 SLC51A SETP10 SLC19A4P HERC2P5 GPALPP1 ZNF814 HERC2P8 EFCAB11 OR7D2 CCDC150 KCNE4 NCMAP ZNF99
CMB9-22P13.1 RP11-566K19.12 ZNF283 FSAF1 AP006285.1 AP006285.2 C2orf92 MANSC1 ZNF829 RP11-2I17.1 IZUMO2 AS3MT CTD-2266L18.1 PPP5D1P YWHAQP5 SLC25A16 RNFT2 HNRNPA1P54 CCNB3P1 ZNF382 ZNF70 KCNV1 CFAP97D1 P2RX5-TAX1BP3 CAPN6
ASB3 PLA2G4C XRCC2 C4orf36 CSPG4P12 ZNF674 FMO4 RP11-286N22.8 SLC26A8 CEACAM22P CTD-2206N4.4 SPRYD4 CTD-2521M24.4 KLHL5 PAAF1 MTND4P30 TCEANC2 RPL21P135 DDX50P1 C2orf81 RILPL1 FOXL2NB L2HGDH ZNF708 PDE6A
MRPL42 MDM4 ZNF713 RDH13 LRRC57 LETMD1 NEK5 SPATA6L RO60 CATSPERB CAMK2D ZNF785 RP11-586D19.1 FBXO36 CEP97 OLA1P2 CATSPERG RP11-208P4.1 SBF2 TAF13P2 SLC35D4 AMD1P4 PTGR2 ABCC9 FTLP10
RP11-339B9.1 LYPD5 ORC4 OPHN1 WTIP C9orf85 HOOK3 PCDHGA8 SLC13A4 SLC36A2 ZKSCAN3 TMEM236 RBM28 HINFP ZNF850 KCNG4 C6orf141 ZNF383 NMNAT1 KIRREL3 SLC9A4 DAPK2 PCDHA9 GOSR1 MTFMT
RP11-153M7.3 PCDHA4 ZMYM2 ADGRD2 ABCA9 LDHAP5 RP11-15G8.1 CEP112 ADAMTSL3 KLHL33 ZNF397 ZNF774 CYB5R5 ZNF83 HACD3 FBXO22 PEX26 BNIP3P28 PSPN MORN3 ZNF347 C5AR2 CYSLTR1 ATP1A4 TMEM68
CFAP69 MPLKIP VENTXP4 LRCH3 AC016712.1 ZNF100 ZNF527 CRX CRYBB2P1 CERS5 NUGGC TMEM266 RPL32P3 HTN3 ZNF329 KIR3DX1 MED28 ZNF273 ZDHHC15 FFAR4 CHRM5 GTF2IRD2 AL365202.1 GLIPR1L2 THAP6
KB-1980E6.2 MIR1915HG RAD51D VPS50 AC111200.2 PKD2L2 TOR1AIP2 ZNF791 ODAPH FAAP24 OTUD6A XKR9 ICE2 ZNF442 ZNF554 SLC22A25 CMC2 C2orf68 INTU HOGA1 AC073065.3 ACOT11 RP11-74M13.4 RP11-455G16.1 CCDC38
GNAI3 RP11-646I6.3 GALR1 OR7E94P ZNF826P RP11-648O15.1 BNIP3P37 HELB TMEM192 C1orf167 FAM106A TRAPPC2 PDE12 AC083899.1 PDE4C AC009967.3 TMEM212 CTD-2547L16.3 ZNF568 PRSS27 RP11-531F16.3 ZNF445 LDHAL6CP ZNF396 RPLP0P2
TEX35 AC012454.4 F2RL3 ERCC4 LRIG2 RP11-515E23.1 C17orf75 CEP76 TAF8 TMEM116 TRMT10B PDZD7 ZNF470 NOL9 GLYATL1P2 RP11-58E21.1 TMC2 PLIN5 RP5-1063M23.3 HTN1 LINC02210 AC000367.1 AP5S1 ABRAXAS1 USP8
